Organism: Mus musculus
Source: TargetScan Mouse
Method: predicted from conserved seed matches in 3' UTRs; 8mer sites are usually the strongest, then 7mer-m8 and 7mer-A1

Predicted targets whose best site is 7mer-1a (165):
Macf1, Ell2, Map7d1, Tab2, Arl8b, Usp49, Armc10, Six2, Elk3, Swt1, Zfp518a, Usp5, Dab2ip, Ythdf3, Rnf146, Rasgef1b, Rapgef2, Set, Preb, Egr1, Six4, Snai2, Arpp19, Isl1, Wee1,
Hivep2, Pja2, Popdc3, Pbx1, Ubr3, Elavl4, Zfp236, Safb2, Arnt2, Zyg11b, Zfp512b, Cgas, Lmnb1, Obi1, Appbp2, Nfix, Cmip, H13, Tanc1, Crebbp, Ube2d2a, Klhl5, Mbtd1, Adamts5, Fubp3,
Lratd1, Flnb, Nfe2l2, Bcl9l, Tanc2, C1ql3, Eif4enif1, Ntmt2, Safb, Klhdc2, Cpeb3, Insm1, Map3k20, Kcnv1, Otp, Setd2, Fgf14, Atrn, Fzd7, Dlg1, Hexim1, Ing2, Prrc2b, Gabrb3, Dock7,
Exoc5, Slit1, Setx, Tmem38b, Snx30, Hdgfl3, Ptprg, Tpd52, Reep1, Prkce, Hapstr1, Eea1, Sepsecs, Cdk17, Cux1, Jmjd1c, Osbpl6, Fstl4, Ppp1r16b, Soat1, B3gat2, Cmtm3, Afdn, Trhde, Kpna3,
Ccdc158, Zfr, Arhgef7, Igf2bp2, Rab35, Aspa, Slc25a36, Mpped1, Lman2, Pi15, Wbp4, Tmem170b, Pcdha10, Lingo1, Hs6st3, Rap1a, Dicer1, Ptgfr, Uvrag, Cbll1, Colec10, Ulk2, Ldb2, Npm1, Tgfb2,
Epn1, Cramp1, Spcs2, Ogfrl1, Sv2a, Plekhh2, Zc3h12c, Sik1, Csnk2a1, Nudt3, Cd46, Rad21, Wac, Rbm27, Lrch2, Strn4, Camsap2, Jade1, Mrc2, Rap1b, Esrp1, Csrp2, Triobp, Antxr2, Abl2,
Hand2, Cpd, Lpgat1, Ret, Mapre2, Enc1, Dyrk2, Wasl, Azi2, Stam, Ar, Dpf1, Madd, Cep63, Dnajc11

Predicted targets whose best site is 7mer-m8 (289):
1110032F04Rik, 1700066M21Rik, 4933427D14Rik, Abraxas2, Adam10, Adgrg2, Adhfe1, Adra2b, Aff1, Ago2, Ago3, Aldh1l2, Ambra1, Ankfn1, Ankfy1, Ankrd52, Ano4, Apaf1, Arfip1, Arhgap27, Arhgap31, Arhgef5, Arid3b, Asap1, Asb15,
Atf2, Atmin, Atp6v1b2, Atp6v1d, Atp6v1e1, Bnip2, Braf, Brwd1, Btla, Cacul1, Calcr, Ccar1, Ccdc117, Ccdc171, Ccnd1, Cd163, Cdk13, Cds2, Cfdp1, Chsy1, Chsy3, Clcn3, Cnot2, Col11a2, Col6a1,
Cpeb4, Crk, Csnk1g1, Cttnbp2nl, Cyb5r1, Dach1, Ddx31, Ddx4, Ddx5, Dhx15, Dlgap2, Dlx1, Dmbx1, Dnmt3a, Dock3, Dtl, Ebf1, Edc3, Egr3, Eif6, Elovl6, Epha5, Eps15, Erlin2, Esco1,
Esr2, Etf1, Etv1, Eya1, Fam13c, Fam171a1, Fam222b, Fbn1, Fbn2, Fbxl14, Fbxo11, Fbxw2, Fli1, Flrt1, Foxa1, Foxk1, Frat2, G3bp2, Gap43, Gcc1, Ggnbp2, Gja1, Glce, Glyr1, Gm10097,
Gm20379, Gnaz, Gng2, Gnpda1, Gpbp1, Gpr21, Gprc5b, Grk2, Grk5, Hipk3, Hmga2, Hmgxb4, Hnrnpa2b1, Hnrnpu, Hook2, Hoxa1, Hoxb5, Hoxc11, Hoxd10, Hrct1, Idh1, Ihh, Insyn2a, Ints2, Ipmk,
Ipo8, Ism1, Itga1, Itpk1, Jazf1, Jcad, Jph1, Khdrbs1, Kitl, Klhl18, Kmt2d, Kpna1, Ksr1, Lbr, Leap2, Lepr, Lin28b, Lonrf3, Lrp5, Lrrc4, Lrrc4c, Magi1, Maml1, Map1b, Map3k21,
Map3k3, Map3k5, Mcfd2, Mcm3ap, Mepce, Mfap3l, Mospd2, Mphosph9, Msl2, Msmo1, Mtmr7, Mtss1, Nab1, Ndrg4, Nfib, Nkap, Nlgn1, Npr3, Nr2c1, Nrk, Nts, Oit3, Ola1, Osbpl8, Otud4,
Palld, Papolg, Pdia6, Pfn4, Phactr2, Phf19, Picalm, Pik3c2a, Pik3cb, Pitpna, Pkdcc, Plagl1, Plcxd3, Plpbp, Pou2f1, Ppp1cb, Ppp4r3b, Ppp6c, Prlr, Prokr2, Prpf4b, Prr14l, Prrg4, Ptk2b, Ptpn14,
Pum2, Pura, Rab11fip2, Rad23b, Rc3h2, Rsbn1, Rsbn1l, Rtf1, Runx2, Rybp, S100pbp, Sec24a, Septin3, Sgcd, Sirt1, Slc16a10, Slc25a53, Slc30a7, Slc30a9, Slc39a10, Slc4a10, Slc4a4, Slc72a1, Slc7a6os, Slc8a1,
Slc9a1, Slco3a1, Slmap, Smad3, Smad5, Smarcc1, Sms, Snx22, Sox11, Sphkap, Srpk2, Stag2, Stau2, Stk38, Stk38l, Strbp, Stt3b, Suco, Tal2, Tax1bp1, Tbc1d15, Tead1, Tenm1, Tenm4, Tet2,
Tgfa, Tgif1, Tia1, Tlnrd1, Tmed7, Tmem127, Tmem169, Tmtc3, Top2b, Tor1a, Trabd2b, Trim63, Tshz3, Uba6, Ubap2, Ube2d3, Ugt8a, Usp24, Vgll3, Vsnl1, Wdfy1, Wdr33, Wnk3, Yes1, Yipf6,
Yod1, Ywhag, Zbtb11, Zbtb2, Zbtb43, Zeb1, Zfhx2, Zfp2, Zfp286, Zfp423, Zfp579, Zfp652, Zfp697, Znrf3

Predicted targets whose best site is 8mer (615):
Foxl2, Robo2, Pcdhb2, Otub1, Zfp458, Nus1, Cep85l, Marcksl1, Ifi27, Vkorc1l1, Ppl, Kdm4a, Zbtb34, Tbr1, Igsf8, Med12, Mdfi, Intu, Inpp5a, Bcl11b, Wnk1, Slc9a7, Trat1, Dnah5, Camta1,
Macc1, Mgat3, Ca2, Etnk1, Tjp1, Pak6, Selenot, Erbb4, Tmem87b, Lmbrd1, Hmgn2-ps, Tusc2, Elac1, Eomes, Fnip1, Ppp4r4, Gcnt1, Marcks, Tlk1, Thap12, Sla, Ctnnbip1, Asxl3, Tab3, Zbtb1,
Fbxo30, Bicd1, Atr, Syncrip, Asf1a, Fut4, Stat5b, Morc4, Fbxo32, Pik3r3, Nek6, Ndfip2, Pde7a, Npy5r, Sh3bgr, Sirpa, Snrpc, Slc39a13, Hmbox1, Pou4f2, Pkp4, Atxn7, Fam199x, Cadm2, Larp1b,
Sox6, Akap12, Ino80d, Arel1, Mfhas1, Cblb, Il6ra, Adi1, Slc16a2, Slc35f1, Rufy2, Lsamp, Ppif, Kdm7a, Dnm3, Fosb, Sec14l1, Ube2d1, Irf2, Zbtb44, Zfp655, Snx5, Tnrc6a, Gm20499, Mtm1,
Zfp839, Btbd8, Lrig1, Bnip3l, Slc38a4, Ppp2r5e, Nkx2-1, Prr5, Ipo5, Gpsm1, Ero1a, Mpzl3, Met, Cadm3, Socs6, Exoc3l4, Smurf2, Slc30a1, Tox3, BC005537, Nufip2, M6pr, Memo1, Sema4b, Gpr135,
Vti1b, G2e3, Tril, Gpr22, Usp31, Zmym2, Ero1b, Slc6a14, Auts2, Rap1gds1, Adamts6, Zdbf2, Magea2, Hspa12a, Iba57, Tceal1, Cbfa2t3, Pals1, Nuak1, Acsl3, Cul3, Dnajc3, Knl1, Map3k1, Kdm6a,
Magohb, Cbx5, Tnfaip3, Tent5a, Abi2, Caprin1, Foxp2, Lhx4, Nacc1, Znrf2, Snx25, Adam19, Zfp616, Tet3, Ntrk3, Top1, Nap1l1, Spry2, Ranbp3l, Tmod1, Tmem101, Pax9, Chd7, Lhfpl2, Crebzf,
Mrc1, Fbxl17, Tnpo1, Spock1, Pak2, Cck, 9930012K11Rik, Commd5, Stk35, Fam234b, Synj1, Capn6, Katnal1, Nek10, Adra2a, Col4a4, Gxylt1, Nampt, Klhl28, Eif3a, Sumf1, Tnfaip6, Hif1an, Bbx, Serinc5,
Hipk2, Epas1, Aak1, Dnajc6, Ppp1r12a, Gbp7, Tbc1d9, Wasf2, Sft2d1rt, Styx, Mdga2, Cnn2, Atxn1, Pknox1, Sbno1, Klf3, Sys1, Smim18, Kcnk3, Plekhf2, Msi1, Zfhx3, Cib2, Xiap, Nrxn3,
Jarid2, Exd2, Dmxl1, B3galt2, B4gat1, Casp7, Sh3bgrl, Apold1, Klhl13, Trappc6b, Hnf4g, Mef2c, Or10g3, Helz, Hic1, Tmem170, Nrgn, Zfp748, Vrk3, Hs6st2, Wbp2, Kcnip4, A1cf, Slc26a9, Pak3,
Vangl1, Cdc40, Adcy1, Ahi1, Epg5, Atxn7l3b, Traf1, Prtg, Dennd4a, Itgbl1, Il1rapl1, Pwwp2a, Ppp1r1c, Nxf1, Ube2o, Grm5, Zfp292, Tnrc6c, Cenpu, Paqr9, Phf21b, Adam23, Arhgap20, Zfp988, Gm6594,
Pbrm1, Ephb2, Cldn16, Ammecr1, Celf1, Qser1, Myct1, Ktn1, Sec23a, Spsb4, Crlf3, Golph3l, Engase, Zbtb16, Mtf1, Diras2, Lrch1, Klhl24, Mettl16, Rcor1, Rcn1, Rpgrip1l, Agap1, Bmp2k, Tmx1,
Mapda, Acot12, Nt5dc3, Srgap1, Nap1l5, Fmr1, Dennd1b, Sesn3, Calcrl, Btaf1, Map3k15, Trank1, Sec23ip, Fbxo9, Stx17, Chst10, Bltp3b, Cav2, Ubn2, Isca2, Nin, Dcbld2, Pcmtd1, Dcun1d1, Cldn12,
Naa16, Snrpf, Bora, Tmem120b, Ppp1r3b, Dusp5, Psen1, Foxo4, Srgap3, Prdm1, Zc3h13, Tgfbr3, Ccnt2, Ncoa2, Dlg2, Zfp644, Npepps, Rock2, Tnks2, Ednrb, Kcnh1, Rora, Zbtb18, Nacc2, Dusp12,
Chst7, Tpst1, Zic1, Meioc, Magea5, Mab21l2, Gcnt4, Mitf, Tmem64, Cat, Cnot6l, Nol4l, Ebf3, P4ha2, Kpnb1, Ndst1, Ccl7, Slc4a7, Micu3, Pip4k2b, Tfpi2, Fign, Auh, Acvr1c, Hsp90b1,
Hoxa3, Kcnk5, Rad17, Tnrc6b, Elovl3, Rbm25, Pde4b, Meis1, C330018D20Rik, Ppp1r13b, Purb, Tmem263, BC016579, Taok1, Aldh1a2, Pde10a, Snx27, Ttc7b, Mllt3, E130308A19Rik, Sox5, Csrnp2, Gpc4, Fip1l1, Pcdh18,
Kbtbd8, Pxdn, Sft2d1, Nxph2, Cbln1, Gm12689, Rbm47, Setd1b, Pkia, Elf4, Mogs, Ptger4, Itgb3bp, Zfp654, Nsd2, Cipc, Sipa1l1, Hdx, Zic5, Tbc1d30, Satb2, Nrxn1, Stx12, Pakap, Wwp1,
Rprd2, Erbin, Cab39, Mex3c, Timm8b, Csnk1g3, Vcan, Blcap, Lemd3, Runx1t1, Usp15, Snx6, Dhrs11, Adgrl2, Ppargc1a, Rbpms2, Umad1, Tgfbr2, Cbfa2t2, Ctcf, Sesn2, Cs, Add2, Ormdl1, Retreg3,
Uqcrfs1, Elf5, Dip2c, Tmem131l, Pde3a, Pigo, Maml2, Myh2, Ywhae, Nova2, Rnf150, Btbd7, P2ry13, Hoxb4, Zfp420, Mdfic, Dpp10, Satb1, Crim1, Htr2c, Trib1, Egln2, Lpar1, Cpeb2, Usp53,
Ccng1, Skap2, Sos1, Cpsf4, Prickle2, Fzd5, Clec1a, Stk4, Lamp1, Tcf20, Trrap, Tmem252, Meis2, Gdf7, Thap2, Lypla1, Ankrd50, Asah2, Hycc2, Lpp, Wdr20, Lpin1, Ncoa6, Dcun1d5, Sema6d,
Mapre1, Bet1, 5730409E04Rik, Kpna4, Krtap6-1, Cfl2, Tmpo, Suv39h2, Slc7a1, Zfp354c, Ncoa1, Pex11a, Slc1a1, Bicd2, Fnbp1l, Fas, Hoxa11, Ccdc6, Csnk2a2, Nol4, Jak1, Slc38a1, Nek7, Clk3, Sh3pxd2a,
U2surp, Tor2a, Vapb, Chst2, Myh1, Mef2a, Myo6, Grem2, Htr2a, Ssh2, Nfia, Grem1, Zfhx4, Gm57857, Pten, Chuk, Txnrd1, Lin54, Rab39b, Irf1, Cemip2, Maf, Barhl1, Gmps, Med12l,
1110002E22Rik, Ube2z, Map3k12, Casd1, Gsk3b, Atxn7l3, Mat2a, Naa50, Zfp85, Msr1, Ndufa3, Gabra3, Strn, Kmt5a, Hmgn2, Ccnh, Elf2, Senp6, Nup50, Ssr2, Evx2, Adcy8, Eif4ebp2, Zcchc2, Has2,
Frem1, Ankhd1, Rnf43, Fnip2, Igdcc3, Kcnb1, Klhl15, Pcdh19, Trappc3l, Nr6a1, Fut9, Marchf7, Whamm, Rras2, Ccm2, Ferry3, Naa15, Map4k4, Cpsf6, Rap2b, Col4a1, Ssbp2, Cfap300, Slc6a2, Cep350,
Cdk5r1, Hmgb2, Entpd5, Zfp850, Celf2, Usp46, Ptp4a2, Rai14, Nuak2, Atp11b, Zfp395, Ccnl2, Tox, Ppm1d, Wdr37

microRNA family: miR-23-3p
